# Apoptosis Block by BCL2 Family Proteins in Cancer

Organism: Homo sapiens
Source: Enrichr library Elsevier Pathway Collection
Set type: genes taking part in a curated pathway
Resource: http://www.transgene.ru/disease-pathways/

Genes (40):
- AKT1 (AKT serine/threonine kinase 1)
- APAF1 (apoptotic peptidase activating factor 1)
- BAD (BCL2 associated agonist of cell death)
- BAK1 (BCL2 antagonist/killer 1)
- BAX (BCL2 associated X, apoptosis regulator)
- BBC3 (BCL2 binding component 3)
- BCL2 (BCL2 apoptosis regulator)
- BCL2A1 (BCL2 related protein A1)
- BCL2L1 (BCL2 like 1)
- BCL2L10 (BCL2 like 10)
- BCL2L11 (BCL2 like 11)
- BCL2L2 (BCL2 like 2)
- BCL6 (BCL6 transcription repressor)
- BID (BH3 interacting domain death agonist)
- BIK (BCL2 interacting killer)
- BMF (Bcl2 modifying factor)
- BOK (BCL2 family apoptosis regulator BOK)
- CASP10 (caspase 10)
- CASP2 (caspase 2)
- CASP3 (caspase 3)
- CASP8 (caspase 8)
- CASP9 (caspase 9)
- CYCS (cytochrome c, somatic)
- DAPK1 (death associated protein kinase 1)
- FOXO3 (forkhead box O3)
- HIF1A (hypoxia inducible factor 1 subunit alpha)
- HRK (harakiri, BCL2 interacting protein)
- MAPK10 (mitogen-activated protein kinase 10)
- MAPK8 (mitogen-activated protein kinase 8)
- MAPK9 (mitogen-activated protein kinase 9)
- MCL1 (MCL1 apoptosis regulator, BCL2 family member)
- MITF (melanocyte inducing transcription factor)
- NFKB1 (nuclear factor kappa B subunit 1)
- PMAIP1 (phorbol-12-myristate-13-acetate-induced protein 1)
- SFN (stratifin)
- TP53 (tumor protein p53)
- TP53AIP1 (tumor protein p53 regulated apoptosis inducing protein 1)
- TP73 (tumor protein p73)
- WWOX (WW domain containing oxidoreductase)
- YWHAZ (tyrosine 3-monooxygenase/tryptophan 5-monooxygenase activation protein zeta)
